Set: yy1
Species: Homo sapiens
Database: Harmonizome dataset GeneRIF Biological Term Annotations
Description: YY1 transcription factor. YY1 is a ubiquitously distributed transcription factor belonging to the GLI-Kruppel class of zinc finger proteins. The protein is involved in repressing and activating a diverse number of promoters. YY1 may direct histone deacetylases and histone acetyltransferases to a promoter in order to activate or repress the promoter, thus implicating histone modification in the function of YY1. [provided by RefSeq, Jul 2008] (NCBI Entrez Gene Database, 7528)
Set type: biological term
Association: gene-biological term associations from literature-supported statements describing functions of genes
Measurement: association by literature curation

Genes (117):
- ATP2C1 (ATPase secretory pathway Ca2+ transporting 1)
- AURKB (aurora kinase B)
- BAP1 (BRCA1 associated deubiquitinase 1)
- BIRC5 (baculoviral IAP repeat containing 5)
- BMP2 (bone morphogenetic protein 2)
- BRCA1 (BRCA1 DNA repair associated)
- CAMKMT (calmodulin-lysine N-methyltransferase)
- CASP7 (caspase 7)
- CBX5 (chromobox 5)
- CCL13 (C-C motif chemokine ligand 13)
- CCND1 (cyclin D1)
- CCR5 (C-C motif chemokine receptor 5)
- CDK4 (cyclin dependent kinase 4)
- CDKN1A (cyclin dependent kinase inhibitor 1A)
- CDKN2A (cyclin dependent kinase inhibitor 2A)
- CEBPA (CCAAT enhancer binding protein alpha)
- CEBPB (CCAAT enhancer binding protein beta)
- CEBPD (CCAAT enhancer binding protein delta)
- CNMD (chondromodulin)
- CREBBP (CREB binding lysine acetyltransferase)
- CSNK2A1 (casein kinase 2 alpha 1)
- CXCL12 (C-X-C motif chemokine ligand 12)
- CXCR4 (C-X-C motif chemokine receptor 4)
- DNAJB4 (DnaJ heat shock protein family (Hsp40) member B4)
- E2F1 (E2F transcription factor 1)
- E2F2 (E2F transcription factor 2)
- E2F3 (E2F transcription factor 3)
- EGFR (epidermal growth factor receptor)
- ENO1 (enolase 1)
- EPAS1 (endothelial PAS domain protein 1)
- ERBB2 (erb-b2 receptor tyrosine kinase 2)
- ESR2 (estrogen receptor 2)
- EWSR1 (EWS RNA binding protein 1)
- FAS (Fas cell surface death receptor)
- FCER1A (Fc epsilon receptor Ia)
- FGF2 (fibroblast growth factor 2)
- GATA4 (GATA binding protein 4)
- GDAP1 (ganglioside induced differentiation associated protein 1)
- GON4L (gon-4 like)
- HAS2 (hyaluronan synthase 2)
- HCFC1 (host cell factor C1)
- HDAC1 (histone deacetylase 1)
- HDAC3 (histone deacetylase 3)
- HIF1A (hypoxia inducible factor 1 subunit alpha)
- HMOX1 (heme oxygenase 1)
- HSD3B1 (hydroxy-delta-5-steroid dehydrogenase, 3 beta- and steroid delta-isomerase 1)
- HSPA5 (heat shock protein family A (Hsp70) member 5)
- IFNB1 (interferon beta 1)
- IGF1 (insulin like growth factor 1)
- IL1B (interleukin 1 beta)
- INO80 (INO80 complex ATPase subunit)
- IVL (involucrin)
- LILRB1 (leukocyte immunoglobulin like receptor B1)
- MAPK14 (mitogen-activated protein kinase 14)
- MECP2 (methyl-CpG binding protein 2)
- MIR34A (microRNA 34a)
- MIR372 (microRNA 372)
- MMP10 (matrix metallopeptidase 10)
- MYC (MYC proto-oncogene, bHLH transcription factor)
- NFE2L2 (NFE2 like bZIP transcription factor 2)
- NFIL3 (nuclear factor, interleukin 3 regulated)
- NLRP7 (NLR family pyrin domain containing 7)
- NOTCH1 (notch receptor 1)
- NPM1 (nucleophosmin 1)
- NRG1 (neuregulin 1)
- OCLN (occludin)
- OPRM1 (opioid receptor mu 1)
- PEBP1 (phosphatidylethanolamine binding protein 1)
- PLK1 (polo like kinase 1)
- POSTN (periostin)
- PRDM2 (PR/SET domain 2)
- PREPL (prolyl endopeptidase like)
- PRNP (prion protein (Kanno blood group))
- PSCA (prostate stem cell antigen)
- PTEN (phosphatase and tensin homolog)
- PTTG1 (PTTG1 regulator of sister chromatid separation, securin)
- RAF1 (Raf-1 proto-oncogene, serine/threonine kinase)
- RBPJ (recombination signal binding protein for immunoglobulin kappa J region)
- REL (REL proto-oncogene, NF-kB subunit)
- RELA (RELA proto-oncogene, NF-kB subunit)
- RELB (RELB proto-oncogene, NF-kB subunit)
- RPL11 (ribosomal protein L11)
- RUVBL1 (RuvB like AAA ATPase 1)
- RUVBL2 (RuvB like AAA ATPase 2)
- RYBP (RING1 and YY1 binding protein)
- SAP30 (Sin3A associated protein 30)
- SIN3A (SIN3 transcription regulator family member A)
- SLC25A4 (solute carrier family 25 member 4)
- SLC46A1 (solute carrier family 46 member 1)
- SMAD4 (SMAD family member 4)
- SMAD7 (SMAD family member 7)
- SMARCA2 (SWI/SNF related BAF chromatin remodeling complex subunit ATPase 2)
- SMURF2 (SMAD specific E3 ubiquitin protein ligase 2)
- SNAI1 (snail family transcriptional repressor 1)
- SNCA (synuclein alpha)
- SP1 (Sp1 transcription factor)
- SP3 (Sp3 transcription factor)
- SQSTM1 (sequestosome 1)
- SUZ12 (SUZ12 polycomb repressive complex 2 subunit)
- TBX21 (T-box transcription factor 21)
- TCOF1 (treacle ribosome biogenesis factor 1)
- TFAP2A (transcription factor AP-2 alpha)
- TFRC (transferrin receptor)
- TGFB1 (transforming growth factor beta 1)
- THAP11 (THAP domain containing 11)
- TLR3 (toll like receptor 3)
- TNFRSF10B (TNF receptor superfamily member 10b)
- TNFSF10 (TNF superfamily member 10)
- TP53 (tumor protein p53)
- USF2 (upstream transcription factor 2, c-fos interacting)
- VEGFA (vascular endothelial growth factor A)
- WDFY4 (WDFY family member 4)
- YAF2 (YY1 associated factor 2)
- YY1 (YY1 transcription factor)
- YY1AP1 (YY1 associated protein 1)
- YY2 (YY2 transcription factor)
- ZNF143 (zinc finger protein 143)
